GO term: cortical endoplasmic reticulum lumen
Species: Nakaseomyces glabratus CBS 138
Database: Gene Ontology annotations
Description: The volume enclosed by the membranes of the cortical endoplasmic reticulum.
Identifier: GO:0099021
Parent terms: is a endoplasmic reticulum lumen; part of cortical endoplasmic reticulum
Aspect: cellular component
Evidence codes: IEA electronic annotation

Genes annotated directly (1):
- KAR2 (Hsp70 family ATPase KAR2): located in, IEA
